Organism: Homo sapiens
Source: Harmonizome dataset Sanger Dependency Map Cancer Cell Line Proteomics
Set type: cell line
Association: gene-cell line associations by differential expression of genes across cell lines
Measurement: protein expression by mass spectrometry

Higher abundance (100):
AAMP ADGRL2 ALDH5A1 APOE APOOL ARMCX3 ATRX BCAM BCKDHA BCLAF1 C19orf47 CBX1 CHTOP CLGN CPM CPSF1 CPSF2 CPSF3 CSTF1 CSTF2 CSTF3 DDX39B DNAJB11 EFTUD2 ELAVL1
ERAL1 ESYT1 EXOC6B FAM169A FBXL20 FLG FOXC1 FYTTD1 FZD7 GCLC HLTF HNRNPA2B1 HNRNPC HNRNPH1 HNRNPH2 HNRNPL HNRNPM HNRNPU HNRNPUL1 IK KAT7 KHDRBS1 LAMA5 LAMB2 LYRM2
MCCC1 MFAP1 MORF4L2 NFIB NONO OCIAD1 PAX8 PBX1 PDIA5 PDZD11 PLCG1 PLEKHA5 PLRG1 POGZ POLR2A PPDPF PRPF38A PRPF6 PTBP1 PUM3 RAB5B RBM10 RBM15 RBM42 RBMX
RBMXL1 RCC1 SDF2 SF3B6 SFPQ SMARCC2 SMIM20 SMU1 SNRNP200 SNRNP40 SNRPD3 SORT1 SRSF12 SRSF9 SSR4 SUOX SUPT6H TARDBP THRAP3 TOMM40 U2AF2 UBTF VDAC2 ZMYM3 ZNF687

Lower abundance (99):
AAK1 ABCF2 ACACA ACTR10 AGAP3 ALDH1A3 ANAPC16 ANKHD1 ANXA7 AP1S1 APPL1 ARHGAP1 ARHGDIA ARHGEF7 ATL1 AVEN C11orf68 C3 CDK4 CHST14 CIAPIN1 CIROZ COL10A1 CRELD1 DNAJC15
DYNC1LI1 EFHD2 EIF4E2 EML2 ENO1 ENO3 ERAP1 ERO1B FHL1 FKBP15 FYCO1 GALNT1 GAS2 GDI2 GPD1L GSPT2 HBS1L IDE INPP1 IST1 KPNA3 LDHA LDHAL6B LOC101928572 LRRC47
LRRC57 LRRFIP1 MRPL20 MRPL42 MYO5A MZT1 NCOA2 NT5DC3 NUDT5 OR4A7P PACS1 PDCL3 PFKL PKN1 PLK1 PNO1 POLR1G PPM1A PPP2CA PPP2R5E PPP6R3 PRKCSH PRPSAP2 RBX1 RELA
RNF114 RNF220 RNY3P2 RUNX1 SH3PXD2A SLAIN2 SLC16A2 SLK SNX27 SYPL1 TBC1D5 TCF3 TEX11 TFG TMEM263 TPP2 UBA5 UBE2V1 UFM1 UGP2 UROS VARS1 VIP VN1R110P

Gene set: MFE-280
cell line derived from Endometrial Carcinoma Tumour (Cell Model Passports, SIDM00335)
Link: https://cellmodelpassports.sanger.ac.uk/passports/SIDM00335
